Organism: Homo sapiens
Source: Enrichr library DSigDB
Set type: genes related to a drug: targets, kinase assay hits, perturbation signatures and literature links
Resource: http://tanlab.ucdenver.edu/DSigDB/DSigDBv1.0/

Genes (11):
SULT2A1, CYP11A1, NR1I3, ESR1, AR, CHRNB2, PGR, NR1I2, CHRNA4, NFE2L2, NR3C1

Set: TRIPHENYL PHOSPHATE CTD 00000228
